GO term: constitutive protein ectodomain proteolysis
Species: Bos taurus
Database: Gene Ontology annotations
Description: The proteolytic cleavage of transmembrane proteins and release of their ectodomain that occurs constantly, regardless of environmental conditions or demands.
Identifier: GO:0051089
Parent terms: is a membrane protein ectodomain proteolysis
Aspect: biological process
Evidence codes: IEA electronic annotation

Genes annotated directly (1):
- ADAM10 (ADAM metallopeptidase domain 10): involved in, IEA
